Organism: Mus musculus
Source: Gene Ontology annotations
Aspect: molecular function
Evidence codes: ISS sequence or structural similarity

Genes annotated directly (1):
- Slc6a12 (solute carrier family 6 (neurotransmitter transporter, betaine/GABA), member 12): enables, ISS

GO term: glycine betaine:sodium:chloride symporter activity
Enables the transfer of a solute or solutes from one side of a membrane to the other according to the reaction: glycine betaine(out) + Na+(out) + Cl-(out)= glycine betaine(in) + Na+(in) + Cl-(in).
Identifier: GO:0140814
Parent terms: is a amino-acid betaine transmembrane transporter activity; is a sodium:chloride symporter activity
